# cellular response to mineralocorticoid stimulus

Organism: Rattus norvegicus
Source: Gene Ontology annotations
Aspect: biological process
Evidence codes: IDA direct assay; IEP expression pattern

Any process that results in a change in state or activity of a cell (in terms of movement, secretion, enzyme production, gene expression, etc.) as a result of a mineralocorticoid stimulus. Mineralocorticoids are hormonal C21 corticosteroids synthesized from cholesterol and characterized by their similarity to aldosterone. Mineralocorticoids act primarily on water and electrolyte balance.

Genes annotated directly (4):
- Edn1 (endothelin 1): involved in, IEP PMID:19638349
- Ep300 (EP300 lysine acetyltransferase): involved in, IEP PMID:22465009
- Gper1 (G protein-coupled estrogen receptor 1): involved in, IDA PMID:23283935
- Ran (RAN, member RAS oncogene family): involved in, IEP PMID:22811487

Further genes annotated to more specific terms (16):
- Ace (angiotensin I converting enzyme)
- Aifm1 (apoptosis inducing factor, mitochondria associated 1)
- Atp2b1 (ATPase plasma membrane Ca2+ transporting 1)
- Foxo3 (forkhead box O3)
- Grin2b (glutamate ionotropic receptor NMDA type subunit 2B)
- Hcn2 (hyperpolarization activated cyclic nucleotide gated potassium and sodium channel 2)
- Hcn4 (hyperpolarization activated cyclic nucleotide-gated potassium channel 4)
- Igf1r (insulin-like growth factor 1 receptor)
- Lmnb1 (lamin B1)
- Npas4 (neuronal PAS domain protein 4)
- Nr3c2 (nuclear receptor subfamily 3, group C, member 2)
- Scnn1a (sodium channel epithelial 1 subunit alpha)
- Scnn1b (sodium channel epithelial 1 subunit beta)
- Scnn1g (sodium channel epithelial 1 subunit gamma)
- Serpine1 (serpin family E member 1)
- Sgk1 (serum/glucocorticoid regulated kinase 1)

Identifier: GO:0071389
Parent terms: is a response to mineralocorticoid; is a cellular response to corticosteroid stimulus
Child terms with annotated genes: cellular response to corticosterone stimulus (5); cellular response to aldosterone (11)
